Compound: PHENAMIL
Species: Homo sapiens
Database: DGIdb

Targets (4):
- SMN1 (survival of motor neuron 1, telomeric): DTC
- SMN2 (survival of motor neuron 2, centromeric): DTC
- PKD2L1 (polycystin 2 like 1, transient receptor potential cation channel): blocker; GuideToPharmacology
- DRD1 (dopamine receptor D1): DTC
